GO term: RAVE complex
Species: Xenopus tropicalis
Database: Gene Ontology annotations
Description: A multisubunit complex that in Saccharomyces is composed of three subunits, Rav1p, Rav2p and Skp1p. Acts transiently to catalyze assembly of cytoplasmic V1, with membrane embedded V0 to form the V-ATPase holoenzyme.
Identifier: GO:0043291
Parent terms: is a protein-containing complex; part of cytoplasm
Aspect: cellular component
Evidence codes: IBA biological aspect of ancestor

Genes annotated directly (3):
- dmxl1 (Dmx-like 1): part of, IBA
- dmxl2 (Dmx-like 2): part of, IBA
- rogdi (rogdi homolog): part of, IBA
